tail nerve
Mus musculus, Alliance of Genome Resources curated wild-type expression

Identifier: EMAPA:25148
Parent terms: is a peripheral nerve; part of tail peripheral nervous system
Child terms with annotated genes: tail segmental spinal nerve (1)
Aspect: anatomical structure

Genes expressed here (2):
- Mdk (midkine): (TS22, immunohistochemistry) PMID:7867507
- Sdc1 (syndecan 1): (TS22, immunohistochemistry) PMID:7867507

Further genes annotated to more specific terms (1):
- Nefm (neurofilament, medium polypeptide)
